Gene set: Mandibulofacial dysostosis-microcephaly syndrome ORPHA:79113
Species: Homo sapiens
Database: Enrichr library Orphanet Augmented 2021
Set type: genes associated with a disease
Resource: http://www.orphadata.org/

Genes (101):
ABCF2, ADSL, AURKB, BYSL, CCT3, CCT5, CCT7, CCT8, CDC45, CDCA5, CDCA8, CENPO, CHAF1A, CSTF2, DARS2, DHX9, DTYMK, EFTUD2, EIF3B, EIF4A3, EIF5A, ELAC2, EME1, ENO1, ESPL1,
EXOSC2, FANCI, FARSA, FASTKD4, FEN1, GART, GEMIN4, GRWD1, GTF3C2, HASPIN, ILF2, KARS1, KPNA2, KPNB1, LRRC59, MCM2, MCM3, MCM4, MCM7, MRTO4, NAT10, NCAPD2, NCAPG2, NCAPH, NOC2L,
NONO, NOP2, NOP56, NSUN2, NUP188, NUP62, NUP85, NUP93, ORC1, PA2G4, PDCD11, PES1, PFAS, POC1A, POLA2, POLR1B, PPIA, PPM1G, PRMT5, PRPF4, PSMD11, PSME3, PTBP1, RAN, RCC1,
RFC2, RFWD3, RNASEH2A, RUVBL2, SAE1, SF3A3, SF3B3, SNRPB, SSRP1, STIP1, SUPT16H, SUV39H1, TCOF1, TIMELESS, TRAIP, TSR1, TUBA1B, TUBB, TWNK, URB2, USP39, VCP, XPO5, XRCC6, YARS1,
ZWINT
